Organism: Mus musculus
Source: Enrichr library MGI Mammalian Phenotype Level 4 2024
Set type: genes associated with a phenotype
Resource: http://www.informatics.jax.org/

Genes (326):
Lepr, B4galt5, Eif4g1, Lyz1, Ggnbp2, Grtp1, Mst1r, Riok2, Slc47a1, Rnf208, Bmal1, Mrps34, Bbs5, Lrig3, Degs1, Bmp6, Rnasek, Nsun5, Abcb4, Kpna1, Ntaq1, Il9, Ffar2, Morc3, Abcc2,
Dhrs2, Arrdc1, Macir, Rnf10, Bbs7, Drc11, Cplx4, Bnip5, Nr1d2, Cdin1, Klrc1, Sdsl, Gclm, Mcidas, Slitrk1, Pon3, Asah1, Bcs1l, Cabcoco1, Gpbar1, Wars1, Cdca5, Prom2, Art1, Bpnt1,
Pacsin1, Nhlh2, Nfe2l2, Ifnar1, Ugcg, Aoc1, Impg2, Syn3, Terb1, Entpd5, Prkaa2, Kcnab3, Trpm2, Ier3ip1, Hsf4, Gpr22, Krt17, Liat1, Ubxn10, C1qtnf3, Krit1, Dmd, Itgb6, Rnf168, ZNF383,
Elavl1, Sox17, Trafd1, Atg9b, Phkb, CYP2B6, Gpr63, Atp5mk, Mc4r, Slco3a1, Scamp5, Timm50, Gnmt, Ppp1r9b, Il20rb, Apbb2, Ncoa5, Snd1, Nck1, Zbtb43, Cacybp, Ajap1, Chmp4c, Ldlr, Phf8,
Atf4, Tgfb1, Dlec1, Bysl, Bcr, Pilra, Bhmt, Mta2, Leprotl1, Prkcz, Sfswap, Tm6sf2, Folr1, Rab23, Apmap, Piezo1, Unc93b1, SAA3P, Vrk1, Lclat1, Hddc3, Arpc5l, Entpd6, Wee1, Cth,
Zdhhc13, Pcsk2, Stim1, Kcnb2, Vps13c, Atp8b1, Gria2, Padi2, Csf3, Hmgcs1, Cpsf4l, Hs3st3a1, Il20ra, Mmaa, Antkmt, Esrra, Phyh, Daam2, Ythdf3, Acox1, Cnga3, Luc7l3, Cdan1, Ccdc40, Fkrp,
Prkab1, Il18bp, Anxa1, Stk3, Stx16, Pgrmc1, Il22, Nefh, Nr1h3, Ap4m1, Lmna, Faf1, Kcne1, Cyp1a1, Lats1, Pgbd5, Slc39a14, Asnsd1, Tenm1, Mei4, Il27ra, Tnip1, Tex2, Aak1, Insyn2b,
Prkacb, Rrp8, Klf14, Tmem145, Pafah2, Crp, Cebpa, Lum, Mir122, Hmox1, Bscl2, Apom, Cox15, Noc4l, Glrb, Golga3, Ccr2, Hadha, Hdac11, Cfi, Klk13, Tspan18, Ing2, Lif, Prkd2,
Il20, Mlh1, Chst8, Ska2, Slc29a3, Setd6, St6galnac2, Ube2o, Susd6, Gba1, Gc, Sec63, C3, Tex261, Slc38a12, Arhgap29, Ces1g, Esyt3, Dgat2l6, Dach1, Ppp1r15a, Clca2, Cxcl17, Cav2, Hivep1, Otc,
Arhgef10, Faim, Abi2, Dguok, Chic2, Dym, Colgalt2, Bco1, Mfsd1, Atg4b, Atp6v1b1, Chd2, Ghrhr, Sh3gl2, Bbs2, Sirt3, Snapin, Vsig4, Tesk1, Ppox, Akap8l, Pip, Ifng, Uaca, Lpar6,
Adora2a, Srxn1, Rhbdl1, Apoc4, Slc9a9, Bnc1, Abcb11, Xk, Adipor1, Tiparp, Septin14, Slc26a1, Lgals3, Sik3, Bbs4, Auh, Hipk3, Kbtbd8, Fam199x, Ctr9, Crh, Cast, Hint2, Ubn1, Gpr84,
Cntn5, Hgsnat, Aptx, Stk35, Thbs1, Prox1, Trim16, Tnfsf10, Oma1, H1f8, Yod1, Rp9, Ank1, Pygl, Ffar4, Glmp, Retnlb, Abcg8, Eea1, Cldn4, Nkx2-6, Lama1, Fbxo33, Bloc1s2, C1qc,
Tanc1, Nr0b2, Agl, Itgal, Armc2, Tulp3, Sp5, Ctsa, Hnf1a, Agpat1, Btrc, SLCO1B1, Lsm8, Spred1, Comt, Dnm1l, Sel1l3, Gpat3, Slc50a1, Cpe, Ociad2, Zc3h11a, Sidt2, Nr1h4, Vgf

Set: Increased Circulating Alanine Transaminase Level MP:0002941
